transmembrane transport from lysosomal lumen to cytosol
Macaca mulatta, Gene Ontology annotations

The directed movement of a solute from the lysosomal lumen across the lysosomal membrane and into the cytosol.

Identifier: GO:0170063
Synonyms: export from lysosome lumen to cytosol
Parent terms: is a lysosomal transport; is a vacuolar transmembrane transport
Child terms with annotated genes: dipeptide transmembrane transport from lysosomal lumen to cytosol (1)
Aspect: biological process
Evidence codes: IEA electronic annotation

Genes annotated directly (1):
- SLC45A1 (solute carrier family 45 member 1): involved in, IEA

Further genes annotated to more specific terms (1):
- MFSD1 (major facilitator superfamily domain containing 1)
